mitochondrion distribution
Canis lupus familiaris, Gene Ontology annotations

Any process that establishes the spatial arrangement of mitochondria between and within cells.

Identifier: GO:0048311
Synonyms: distribution of mitochondria; mitochondrial distribution
Parent terms: is a mitochondrion localization
Child terms with annotated genes: intracellular distribution of mitochondria (6); mitocytosis (1)
Aspect: biological process
Evidence codes: IBA biological aspect of ancestor; IEA electronic annotation

Genes annotated directly (1):
- MSTO1 (misato mitochondrial distribution and morphology regulator 1): involved in, IEA

Genes annotated directly: involved in, IBA; IEA (4):
TRAK1, HAP1, TRAK2, MTM1

Further genes annotated to more specific terms (7):
- DNM1L (dynamin 1 like)
- EPCIP (exosomal polycystin 1 interacting protein)
- ARMC1 (armadillo repeat containing 1)
- LOC119868890 (dynamin-1-like protein)
- CLUH (clustered mitochondria homolog)
- OPA1 (OPA1 mitochondrial dynamin like GTPase)
- LRRK2 (leucine rich repeat kinase 2)
